Curated Gene Ontology annotations of one organism
Evidence codes: EXP inferred from experiment

extracellular region (cellular component, GO:0005576)
- hopBA1 (Type III effector protein HopBA1): located in, EXP PMID:28137883

host cell (cellular component, GO:0043657)
- hopBA1: located in, EXP PMID:28137883

Organism: Pseudomonas syringae pv. aptata
